microRNA set: chr5 11838096 11847939
Species: Arabidopsis thaliana
Database: miEAA, miRBase Cluster precursor

microRNAs (2):
- ath-MIR854a
- ath-MIR854c
